Tongue Neoplasms
Mus musculus, Alliance of Genome Resources disease annotations

Tumors or cancer of the TONGUE.

Identifier: DOID:9005873
Synonyms: tongue neoplasm; tongue neoplasms
Parent terms: is a tongue disease; is a Mouth Neoplasms
Child terms with annotated genes: congenital heart defects, hamartomas of tongue, and polysyndactyly (1); tongue cancer (44)
Evidence codes: IEA electronic annotation

Associated genes (4):
- Fgfr3 (fibroblast growth factor receptor 3): marker via orthology, IEA based on FGFR3 (Hsa)
- Mir155 (microRNA 155): marker via orthology, IEA based on MIR155 (Hsa)
- Mir491 (microRNA 491): marker via orthology, IEA based on MIR491 (Hsa)
- Rictor (RPTOR independent companion of MTOR, complex 2): marker via orthology, IEA based on RICTOR (Hsa)

Further genes annotated to more specific terms (45):
Ccnd1, Jak3, Cav2, Adipoq, Jun, Map2k4, Ifng, Slc7a11, Erbb3, Fosl2, Il2, Fos, Fancb, Fancf, Gja1, Jund, Fancg, Bcl2, Slc3a2, Slc1a5, Fubp1, Il1rl1, Bub1b, Hgf, Fancl,
Mmp9, Erbb4, Wdpcp, Sox2, Il33, Met, Il10, Fosb, Junb, Trp53, Mtus1, Fancc, Birc2, Brinp3, Cdkn1a, Fanci, Fancm, Ada, Slc7a5, Fosl1
